Organism: Mus musculus
Source: Gene Ontology annotations
Aspect: molecular function
Evidence codes: IEA electronic annotation; ISO sequence orthology; ISS sequence or structural similarity

Genes annotated directly (1):
- Tgm2 (transglutaminase 2, C polypeptide): enables, ISS; IEA; ISO

GO term: peptide dopaminyltransferase activity
Catalysis of the reaction: dopamine + L-glutaminyl-[protein] = 5-dopaminyl-L-glutamyl-[protein] + NH4+.
Identifier: GO:0120296
Parent terms: is a acyltransferase activity, transferring groups other than amino-acyl groups
Child terms with annotated genes: histone dopaminyltransferase activity (1)
